Organism: Homo sapiens
Source: Enrichr library PFOCR Pathways 2023
Set type: genes read from a pathway figure of a published paper
Resource: https://pfocr.wikipathways.org/

Genes (104):
- A2M (alpha-2-macroglobulin)
- ACE (angiotensin I converting enzyme)
- ADAMTS1 (ADAM metallopeptidase with thrombospondin type 1 motif 1)
- ADRA2A (adrenoceptor alpha 2A)
- AGT (angiotensinogen)
- APOB (apolipoprotein B)
- AURKB (aurora kinase B)
- B2M (beta-2-microglobulin)
- BMAL2 (basic helix-loop-helix ARNT like 2)
- BMP4 (bone morphogenetic protein 4)
- BMP7 (bone morphogenetic protein 7)
- C7 (complement C7)
- CALU (calumenin)
- CBX3 (chromobox 3)
- CCL13 (C-C motif chemokine ligand 13)
- CCL2 (C-C motif chemokine ligand 2)
- CCL28 (C-C motif chemokine ligand 28)
- CCL5 (C-C motif chemokine ligand 5)
- CCNA2 (cyclin A2)
- CCND2 (cyclin D2)
- CCT2 (chaperonin containing TCP1 subunit 2)
- CD36 (CD36 molecule (CD36 blood group))
- CDC20 (cell division cycle 20)
- CDC25B (cell division cycle 25B)
- CDK4 (cyclin dependent kinase 4)
- CDKN2B (cyclin dependent kinase inhibitor 2B)
- CEBPB (CCAAT enhancer binding protein beta)
- CENPE (centromere protein E)
- CENPF (centromere protein F)
- CHI3L1 (chitinase 3 like 1)
- CKS2 (CDC28 protein kinase regulatory subunit 2)
- CLDN8 (claudin 8)
- CLU (clusterin)
- CNN2 (calponin 2)
- COL3A1 (collagen type III alpha 1 chain)
- CTSS (cathepsin S)
- CXCL1 (C-X-C motif chemokine ligand 1)
- CXCL16 (C-X-C motif chemokine ligand 16)
- CXCL2 (C-X-C motif chemokine ligand 2)
- CXCL8 (C-X-C motif chemokine ligand 8)
- DCN (decorin)
- DPT (dermatopontin)
- E2F1 (E2F transcription factor 1)
- ETS2 (ETS proto-oncogene 2, transcription factor)
- FBL (fibrillarin rRNA 2'-O-methyltransferase)
- FBLN1 (fibulin 1)
- FBLN2 (fibulin 2)
- FGFR2 (fibroblast growth factor receptor 2)
- FGFR4 (fibroblast growth factor receptor 4)
- GGH (gamma-glutamyl hydrolase)
- GSN (gelsolin)
- GSTA1 (glutathione S-transferase alpha 1)
- GZMA (granzyme A)
- IGFBP3 (insulin like growth factor binding protein 3)
- IRAK2 (interleukin 1 receptor associated kinase 2)
- ITGA2 (integrin subunit alpha 2)
- ITGA6 (integrin subunit alpha 6)
- KIF2C (kinesin family member 2C)
- LCN2 (lipocalin 2)
- LDHB (lactate dehydrogenase B)
- LDHD (lactate dehydrogenase D)
- MCM2 (minichromosome maintenance complex component 2)
- MCM4 (minichromosome maintenance complex component 4)
- MET (MET proto-oncogene, receptor tyrosine kinase)
- MMP11 (matrix metallopeptidase 11)
- MMP12 (matrix metallopeptidase 12)
- MMP3 (matrix metallopeptidase 3)
- MMP7 (matrix metallopeptidase 7)
- MSX2 (msh homeobox 2)
- MYBL2 (MYB proto-oncogene like 2)
- MYC (MYC proto-oncogene, bHLH transcription factor)
- MYL6 (myosin light chain 6)
- MYLK (myosin light chain kinase)
- NPM1 (nucleophosmin 1)
- P2RY1 (purinergic receptor P2Y1)
- PCNA (proliferating cell nuclear antigen)
- PLK1 (polo like kinase 1)
- PLOD3 (procollagen-lysine,2-oxoglutarate 5-dioxygenase 3)
- POSTN (periostin)
- PRDX6 (peroxiredoxin 6)
- PRMT1 (protein arginine methyltransferase 1)
- QPCT (glutaminyl-peptide cyclotransferase)
- RHOD (ras homolog family member D)
- RPL12 (ribosomal protein L12)
- RPL18 (ribosomal protein L18)
- RPL22L1 (ribosomal protein L22 like 1)
- RPL35 (ribosomal protein L35)
- RPN2 (ribophorin II)
- RPS19 (ribosomal protein S19)
- RPS6 (ribosomal protein S6)
- RRP12 (ribosomal RNA processing 12 homolog)
- SERPINE1 (serpin family E member 1)
- SERPINE2 (serpin family E member 2)
- SERPINH1 (serpin family H member 1)
- SNRPD2 (small nuclear ribonucleoprotein D2 polypeptide)
- SPP1 (secreted phosphoprotein 1)
- TFRC (transferrin receptor)
- THBS2 (thrombospondin 2)
- TPM1 (tropomyosin 1)
- TUBA4A (tubulin alpha 4a)
- UBE2C (ubiquitin conjugating enzyme E2 C)
- UBE2O (ubiquitin conjugating enzyme E2 O)
- VEGFA (vascular endothelial growth factor A)
- WDR46 (WD repeat domain 46)

Gene set: PMC7993742 F3
Study: PMC7993742
